Larus argentatus: curated Gene Ontology annotations
Source: UniProt-GOA
Evidence codes: ISS sequence or structural similarity

extracellular region (cellular component, GO:0005576)
- PPY (Pancreatic polypeptide): located in, ISS
